GO term: insulin-like growth factor binding
Species: Mus musculus
Database: Gene Ontology annotations
Description: Binding to an insulin-like growth factor, any member of a group of polypeptides that are structurally homologous to insulin and share many of its biological activities, but are immunologically distinct from it.
Identifier: GO:0005520
Synonyms: IGF binding
Parent terms: is a growth factor binding
Child terms with annotated genes: insulin-like growth factor I binding (13); insulin-like growth factor II binding (8)
Aspect: molecular function
Evidence codes: IBA biological aspect of ancestor; IEA electronic annotation; IPI physical interaction; ISO sequence orthology; ISS sequence or structural similarity

Genes annotated directly (8):
- Igfbp4 (insulin-like growth factor binding protein 4): enables, IPI with Igf1 (has input Igf1) PMID:7679139; IEA
- Igfbp2 (insulin-like growth factor binding protein 2): enables, IPI with Igf1 (has input Igf1) PMID:7679139; IEA
- Igf2r (insulin-like growth factor 2 receptor): enables, IPI with Igf2 (has input Igf2) PMID:14566968; IBA
- Igfbp5 (insulin-like growth factor binding protein 5): enables, IPI with Igf1 (has input Igf1) PMID:14566968; IPI with Igf2 (has input Igf2) PMID:14566968; IEA; ISO
- Igfals (insulin-like growth factor binding protein, acid labile subunit): enables, ISO
- Igfbp1 (insulin-like growth factor binding protein 1): enables, IPI with Igf1 (has input Igf1) PMID:7679139; IEA
- Igf1r (insulin-like growth factor I receptor): enables, IPI with Igf1 (has input Igf1) PMID:14566968; ISS; ISO
- Igfbp3 (insulin-like growth factor binding protein 3): enables, IPI with Igf1 (has input Igf1) PMID:7679139; IEA

Genes annotated directly: enables, IEA (4):
- Igfbpl1 (insulin-like growth factor binding protein-like 1)
- Igfbp6 (insulin-like growth factor binding protein 6)
- Igfbp7 (insulin-like growth factor binding protein 7)
- Kazald1 (Kazal-type serine peptidase inhibitor domain 1)

Further genes annotated to more specific terms (6):
- Insr (insulin receptor)
- Itgb4 (integrin beta 4)
- Itgb3 (integrin beta 3)
- Itga6 (integrin alpha 6)
- Lrp2 (low density lipoprotein receptor-related protein 2)
- Itgav (integrin alpha V)
